Regulator: GATA1 (GATA binding protein 1)
Organism: Homo sapiens
Source: RegNetwork

Targets (1572):
ABCA10, ABCB10, ABCB4, ABCB7, ABCC5, ABCF3, ABCG5, ABL1, ACCSL, ACIN1, ACKR1, ACTL7A, ACTN2, ADAM10, ADAMTSL1, ADCY6, ADGRF3, ADGRG6, ADGRL4, ADH6, ADISSP, ADM, ADRB2, ADRM1, AFF2,
AGBL1, AGGF1, AGPAT1, AGT, AHSP, AIF1L, AIFM1, AIRIM, AKAP7, AKR1C1, AKT1, AKT1S1, ALAS2, ALDH18A1, ALDH1A1, ALOXE3, AMH, AMOTL1, AMPD3, ANGPT1, ANGPT2, ANK1, ANK2, ANKRD1, ANKRD30BL,
ANKRD40, ANXA9, AOC1, AOC3, AOPEP, AP4B1, APBB2, APEH, APIP, APMAP, APOH, AQP10, AQP4, AQP8, ARC, ARF4, ARHGEF10L, ARL4A, ARL6IP1, ARL8A, ARRDC2, ARRDC3-AS1, ART4, ARV1, ARVCF,
ASAP1, ASB11, ASB14, ASB5, ASCC2, ASIC4, ASTE1, ATF3, ATF6B, ATG3, ATG4C, ATG4D, ATM, ATP11A, ATP1A1, ATP2B3, ATP5MC3, ATP5PD, ATP6V1F, ATP6V1G2, ATP6V1G2-DDX39B, ATP8A1, ATP8B2, ATXN7, ATXN7L3,
ATXN7L3B, AUP1, B3GNT3, B4GALT4, BACE1, BACH1, BAD, BAZ2B, BBS10, BBX, BCL11A, BCL7B, BCO2, BCR, BDKRB1, BDNF, BEND3, BLVRB, BMI1, BMP6, BMPR1A, BMPR1B, BPIFB4, BRCA1, BRD10,
BRD2, BRMS1L, BSG, BST2, BTG2, BTRC, C10orf90, C11orf71, C11orf87, C12orf42, C14orf119, C17orf107, C17orf58, C1GALT1, C1orf226, C1orf52, C1orf54, C2CD4D-AS1, C2orf42, C3AR1, C3orf62, C4orf46, C4orf51, CA1, CA5A,
CA9, CACNA1E, CACNB2, CACNB4, CALD1, CALM2, CALR, CAMSAP2, CAP1, CAPN1, CARMIL3, CASP3, CASS4, CAST, CAT, CBFB, CBLL1, CBX5, CCDC116, CCDC136, CCDC141, CCDC167, CCDC196, CCDC33, CCDC6,
CCDC82, CCDC85B, CCL14, CCL27, CCNG2, CCR3, CD226, CD36, CD59, CD7, CD96, CDA, CDAN1, CDC27, CDC50A, CDC6, CDCA7, CDH24, CDK16, CDK5R2, CDK6, CDKL3, CEBPA, CEBPB, CEBPE,
CELA1, CELA2A, CELF3, CELF4, CEND1, CENPBD2P, CENPL, CEP128, CEP170P1, CEP63, CEP95, CERK, CES1, CES4A, CFAP44, CFLAR, CHAT, CHCHD7, CHD1, CHD8, CHMP2A, CHMP4A, CHPT1, CHRM4, CHRM5,
CHST11, CHST4, CHSY1, CIART, CIC, CISH, CLCN3, CLCN6, CLIC5, CLK3, CLN8, CLRN3, CNPPD1, COA8, COG1, COG8, COL18A1-AS2, COL4A3, COL9A2, COL9A3, COLEC11, COPG1, COPS5, COPS7A, CORO2A,
COX7C, COXFA4L2, CPEB1, CPEB4, CPN2, CPNE1, CPOX, CR1L, CREB3, CREB3L4, CREBBP, CREM, CRIP1, CS, CSF2, CSNK2A3, CSPG4, CSRNP3, CSRP2, CTNND1, CTU2, CUL9, CXCL13, CXCL6, CXCL9,
CXCR3, CXCR5, CYB561A3, CYB5D1, CYBB, CYSRT1, DAAM1, DACH1, DAGLB, DAOA, DARS2, DBT, DCAF13P3, DCAF16, DCAF7, DCP2, DCTN3, DCTN5, DDA1, DDHD1, DDIT4L, DDX5, DEFB104A, DEFB104B, DEFB119,
DENND2D, DENR, DEPTOR, DGCR8, DHRS4L2, DIAPH3, DICER1, DIP2A, DLAT, DLG1, DLGAP1-AS1, DLX1, DMRTA2, DMTN, DNAJB2, DNAJB7, DNAJC9-AS1, DNASE1L1, DNASE2, DNMT3A, DNTT, DNTTIP1, DOK3, DOLK, DPEP1,
DPYSL2, DQX1, DRAIC, DRC7, DSG4, DSPP, DTD2, DTNA, DUSP1, DUSP10, DUSP2, DUSP29, DUSP5, EBI3, EBP, ECM1, EDA, EDC4, EEF1A2, EEF2KMT, EFCAB12, EFNA3, EGFLAM-AS4, EGFR-AS1, EHBP1,
EHF, EHMT2, EIF1B-AS1, EIF2B2, EIF4A1, EIF4G1, ELAVL2, ELK4, ELOA-AS1, ELOF1, ELOVL2, EMP3, EN1, ENC1, ENO1, EPB41, EPB42, EPHB4, EPO, EPOR, EPS15, EPS8L3, ERF, ERI3, ERMAP,
ESRRA, ESRRG, ETFB, ETFDH, ETV1, ETV2, ETV3, ETV4, EVC, EYA1, EYS, F13A1, FABP1, FABP3, FAM110D, FAM117A, FAM186A, FAM193B, FAM221B, FAM50B, FAM53B, FAM76A, FAM86C2P, FAM86DP, FAM86EP,
FBXL20, FBXO11, FBXO44, FBXW4P1, FBXW9, FCER1A, FCGR2C, FCGR3A, FDPS, FECH, FERMT2, FERMT3, FEV, FGF1, FGF10, FGF13, FGF13-AS1, FGF8, FGG, FGL1, FIBCD1, FIGNL2, FILIP1, FIS1, FKBP10,
FKBP2, FKBP8, FKBPL, FLG, FLI1, FLT1, FLVCR1-DT, FMOD, FNDC5, FOS, FOXD4, FOXD4L1, FOXD4L3, FOXD4L4, FOXD4L5, FOXD4L6, FOXN3, FOXO3, FOXO4, FOXP1, FOXP2, FTCDNL1, FTH1, FTSJ1, FURIN,
FUT5, FUT6, FXYD1, FZD4, G6PC1, GABARAP, GALC, GALK1, GALNT18, GALNT6, GARIN4, GATA1, GATA2, GATA3-AS1, GATA6, GBX2, GCDH, GCH1, GCNT2, GDAP2, GDNF, GDPD3, GFI1B, GFOD1, GGN,
GHR, GJC2, GKN1, GKN2, GLB1, GLIS3, GLRX5, GMPPA, GNA11, GNAS, GNAZ, GNB1L, GNL2, GNPNAT1, GOLGA2, GON7, GP1BB, GP6, GP9, GPC3, GPC5-AS1, GPR146, GPR158-AS1, GPR21, GPRC5C,
GPRIN3, GPX1, GPX2, GPX5, GRAMD2B, GRIA2, GRID2, GRIN2B, GRM5-AS1, GSC, GSE1, GSTA4, GSTO1, GTF2IRD2B, GTPBP1, GUCA1B, GYPA, GYPB, GYPC, GYPE, H1-5, H2AC15, H2AC16, H2AC17, H2AC4,
H2AC7, H2AP, H2AX, H2BC15, H2BC17, H2BC7, H3C11, H3C12, H3C2, H3C4, H4C12, H4C13, H4C2, H4C4, H4C5, H4C8, H4C9, HAMP, HAO1, HAPLN2, HAPLN4, HARS1, HBA1, HBA2, HBB,
HBBP1, HBD, HBE1, HBG1, HBM, HBZ, HDAC5, HDAC6, HDAC9, HELZ, HEMGN, HERC1, HES1, HEY1, HHEX, HIC1, HINT1, HIVEP1, HJV, HK1, HLF, HLTF, HLTF-AS1, HMBOX1, HMBS,
HMGN3-AS1, HMX3, HNMT, HNRNPA0, HNRNPC, HOOK3, HOTAIR, HOXA11-AS, HOXA5, HOXA6, HOXA7, HOXB-AS3, HOXB1, HOXB6, HOXC11, HOXC13, HOXC8, HOXC9, HOXD10, HOXD9, HPN, HPSE2, HPX, HSPA4, HSPA9,
HSPBP1, HTR1B, HTR7P1, HYAL1, ICAM4, ID2, IDH3G, IFNG, IFT74, IFTAP, IGF2-AS, IGSF1, IHH, IKZF2, IKZF4, IKZF5, IL17RE, IL1RAPL1, IL1RN, IL22, IL3, IL33R, IL4, IMPG1, ING4,
INHA, INHBA-AS1, INKA2-AS1, INSR, INTS14, INTS4P2, INTS6, IPO4, IQGAP1, IRAK1, IRF2BP2, IRS1, ISM2, ITGA10, ITGA2B, ITGA3, ITPR1, ITSN1, JPH1, JUN, JUNB, KANK2, KAT5, KAT6B, KATNBL1,
KAZN, KBTBD12, KBTBD4, KCND1, KCNIP4, KCNJ2, KCNJ2-AS1, KCNJ3, KCNK3, KCNN2, KCNN3, KCTD1, KCTD12, KDM2B, KDM3B, KEL, KIAA0319L, KIAA1143, KIF26B, KLC2, KLC4, KLF1, KLF3, KLF3-AS1, KLF4,
KLF5, KLHDC7B, KLHL18, KLHL28, KLHL6, KLK12, KMT2A, KMT2B, KRT2, KRT71, KRT73, KRTAP11-1, KRTAP21-1, KRTCAP2, LAD1, LAMA4, LAMB1, LAMC3, LBH, LBR, LCAT, LCN10, LCNL1, LCOR, LGALS3,
LGALS4, LGR6, LHX4-AS1, LIFR, LIMS1, LINC-PINT, LINC00261, LINC00298, LINC00486, LINC00558, LINC00607, LINC00620, LINC00636, LINC00670, LINC00857, LINC00865, LINC00885, LINC00886, LINC00910, LINC00977, LINC01011, LINC01121, LINC01124, LINC01270, LINC01312,
LINC01512, LINGO4, LIPC, LMCD1, LMO1, LMO2, LMO3, LMTK2, LMX1B, LOC100126784, LOC100128239, LOC100128361, LOC100129083, LOC100131257, LOC100132078, LOC100287042, LOC100506124, LOC100506422, LOC100507346, LOC100507351, LOC100507547, LOC283214, LOC441204, LOC606724, LOC642366,
LOC646903, LPAR2, LPAR4, LPP, LRIG3, LRP2, LRRC28, LRRC32, LRRC37A3, LRRC74BNL, LRRC8C-DT, LSP1, LTBP4, LY86-AS1, LYL1, LYPLA2, LYZ, MAB21L1, MAB21L3, MACIR, MAD2L1BP, MALAT1, MAMDC4, MAN2A2, MAP1LC3A,
MAP1LC3B2, MAP4K5, MAP7D1, MAPK1, MAPK3, MARVELD1, MASP1, MATN1, MBD1, MBNL1, MC5R, MCF2, MDP1, MED1, MEGF8, MELTF, METTL23, MFF, MFSD2B, MGAT5B, MGC15885, MID1, MIDN, MINPP1, MIPEP,
MIR106B, MIR1197, MIR1200, MIR1205, MIR1227, MIR1234, MIR127, MIR1286, MIR129-2, MIR1306, MIR130B, MIR1343, MIR136, MIR144, MIR1469, MIR17, MIR18A, MIR196A2, MIR19A, MIR19B1, MIR208B, MIR20A, MIR214, MIR217, MIR218-1,
MIR25, MIR299, MIR301B, MIR3064, MIR3117, MIR3131, MIR3142, MIR3167, MIR3182, MIR3186, MIR323A, MIR329-1, MIR329-2, MIR3618, MIR3622A, MIR380, MIR411, MIR423, MIR4254, MIR4256, MIR4280, MIR4297, MIR4308, MIR4319, MIR432,
MIR4321, MIR4322, MIR433, MIR4484, MIR4498, MIR4500HG, MIR451A, MIR4635, MIR4708, MIR4729, MIR4732, MIR4766, MIR4769, MIR4803, MIR486-1, MIR488, MIR5002, MIR5047, MIR548F1, MIR548F2, MIR5581, MIR5582, MIR5696, MIR636, MIR641,
MIR648, MIR663A, MIR663AHG, MIR671, MIR718, MIR758, MIR9-1, MIR9-1HG, MIR9-2, MIR9-2HG, MIR92A1, MIR93, MIR937, MIRLET7A2, MIRLET7BHG, MISP, MKLN1, MLH1, MOB1B, MOGAT2, MOSPD1, MPL, MRPL10, MRPL14, MRPL34,
MRPL51, MRPS10, MRPS18B, MRPS33, MST1, MST1P2, MTHFR, MTRFR, MTTP, MTX2, MUC1, MYBL2, MYBPC3, MYCBP2, MYF5, MYF6, MYH13, MYH9, MYNN, MYO18A, MYO1C, MYO7A, MYOT, MYRF, MYT1,
MZF1-AS1, NAA38, NAPEPLD, NAPRT, NBAS, NCAPD2, NCDN, NCRUPAR, NDFIP1, NDST2, NDUFB11, NEAT1, NEBL, NEDD4, NEIL2, NEK6, NELFE, NEUROG3, NFE2, NFE2L2, NFIA, NFKB1, NHERF2, NISCH, NKD1,
NKIRAS1, NMNAT2, NNAT, NOS3, NOTUM, NPHS1, NPL, NR0B1, NR0B2, NR1H3, NR2F2, NR5A1, NRAS, NREP, NRG1, NRP2, NSRP1, NTM, NTRK3-AS1, NUDT21, NUDT4, NUDT4B, NUDT9, NUP214, NXPH4,
NXT2, OAZ1, OLIG3, OLMALINC, OPTN, OR1Q1, OR2A25, OR2D2, OR4D10, OR51A7, OR51I2, OR52A1, OR5D14, OR5I1, OR8D4, OSBPL7, OSGIN1, OXCT1, P2RX6, PABIR1, PABIR3, PAPOLA, PAPPA, PARN, PAX6,
PBXIP1, PCDH11X, PCDH11Y, PCDH7, PCDH9, PCDHAC2, PCDHB10, PCED1B, PCED1B-AS1, PDE1A, PDE4B, PDLIM4, PDLIM7, PDZK1IP1, PDZRN4, PF4, PGM2L1, PHACTR2, PHF23, PHLDB3, PI4KA, PIGL, PIGT, PIGV, PIK3R6,
PIKFYVE, PITHD1, PITX2, PKD1L2, PKD2L2, PKHD1L1, PKLR, PKNOX2, PLAGL2, PLD5, PLEKHA4, PLEKHA8P1, PLEKHG4, PLEKHG6, PLEKHJ1, PLG, PMEL, PNMT, POLR1G, POU2F3, POU3F4, POU4F2, PPA1, PPAN, PPAN-P2RY11,
PPARG, PPM1F, PPOX, PPP1R12B, PPP1R15A, PPP1R36, PPP1R37, PPP2R3A, PPT2, PPT2-EGFL8, PRAG1, PRDM1, PRELID1, PRG2, PRG3, PRICKLE1, PRICKLE2-AS2, PRKAB1, PRKAG1, PRKRA, PRODH2, PROK1, PROSER2-AS1, PROX1, PRPS1L1,
PRR5, PRRT1, PRRT3-AS1, PRSS22, PSAP, PSIP1, PSMC6, PTEN, PTGES3L, PTGES3L-AARSD1, PTGFR, PTGIR, PTGS1, PTH, PTMS, PTN, PTPN12, PTPN5, PTPN7, PTPRB, PTPRO, PVALB, PYCR2, PYROXD1, PYROXD2,
PYY, QKI, QRFP, QRICH2, QSOX1, R3HDM4, RAB1B, RAB31, RAB33B, RAB34, RAB36, RAB3IL1, RAB3IP, RAB5B, RAB5IF, RABGAP1L, RAD23A, RADX, RAI14, RARB, RASAL2-AS1, RBM39, RBM41, RBM5-AS1, RBMS2,
RBPMS-AS1, RCL1, RCSD1, REN, REP15, REPIN1, RESF1, RETSAT, REV3L, RFESD, RFT1, RFX1, RFX7, RGS7BP, RHAG, RHBDD1, RHCE, RHCG, RILP, RINL, RIOK1, RIPOR1, RMDN3, RMI1, RNF123,
RNF38, RNPEPL1, RNU6-19P, RNU6-31P, ROBO1, ROCK1P1, ROR1, RORA, RPAP1, RPL23A, RPL8, RPS17, RPS25, RPS26, RRM1, RSAD2, RSKR, RSPH14, RSPO4, RSRC1, RTF1, RTL10, RTN4, RUNX1, RUNX1T1,
RUSC1, RUSC1-AS1, RYBP, S100A13, SACK1A, SAMD12, SAMD4A, SAP30, SBF2-AS1, SCAI, SCAMP3, SCARNA10, SCARNA11, SCARNA13, SCARNA8, SCG2, SCHIP1, SCN9A, SCOC, SCP2D1, SCRIB, SCRN1, SDE2, SDF2L1, SEC13,
SEC22B, SEMA3G, SEMA5B, SEMA6A, SEMG1, SEPTIN5, SEPTIN9, SERPINE2, SETBP1, SF3B2, SFPQ, SFRP5, SGK1, SH2B3, SH2D4B, SH3D19, SH3KBP1, SH3RF1, SH3TC2, SHANK1, SHANK3, SHLD1, SIM2, SIRT6, SIX2,
SIX4, SLC11A2, SLC12A4, SLC12A6, SLC14A1, SLC18A1, SLC18A3, SLC22A16, SLC23A2, SLC24A4, SLC25A11, SLC25A21, SLC25A31, SLC25A37, SLC25A4, SLC26A3, SLC26A6, SLC26A7, SLC27A3, SLC29A1, SLC2A1, SLC30A6, SLC32A1, SLC34A3, SLC39A8,
SLC3A2, SLC40A1, SLC4A1, SLC6A19, SLC6A9, SLC7A11, SLC9B1, SLCO2B1, SLN, SMAD1, SMAD5, SMAD5-AS1, SMAD6, SMAD7, SMAP2, SMARCD1, SMC3, SMC5, SMG1P2, SMG1P3, SMG5, SMG7, SMIM45, SMO, SNAI3,
SNAP25-AS1, SNAP29, SNAPC5, SNCA, SNHG10, SNORA20, SNORA48, SNORA80E, SNORD10, SNORD105, SNORD18B, SNORD18C, SNORD42B, SNORD47, SNORD4A, SNORD66, SNORD78, SNORD79, SNORD80, SNORD81, SNORD97, SNRNP200, SNX17, SNX22, SOAT2,
SOFU1, SORBS1, SORBS3, SOX11, SOX14, SOX15, SOX2, SOX3, SOX6, SP1, SP5, SP6, SP8, SP9, SPANXD, SPDEF, SPEG, SPI1, SPMIP8, SPN, SPOCK3, SPRR2A, SPRY2, SPTA1, SPTBN4,
SPTSSB, SRD5A3-AS1, SRGAP3, SRP68, SRR, SRRD, SRSF1, SRSF2, SSR3, SSUH2, ST2, ST3GAL6, ST6GAL1, ST7-AS1, STARD4-AS1, STAT3, STAT5A, STAU2-AS1, STC1, STK11, STOM, STOML2, STX4, STXBP4, STXBP5-AS1,
SULT1A1, SULT1A2, SULT1A4, SULT2A1, SUSD6, SVBP, SYNE2, SYNJ1, SYNRG, SYT14, SYTL2, TAAR9, TAB2, TAF8, TAL1, TAMALIN, TANGO2, TAPT1-AS1, TBC1D16, TBPL1, TBX3, TBX4, TBX5-AS1, TBXA2R, TCF12,
TCF4, TCP11L2, TDRD7, TECRL, TEDC1, TEK, TEKT5, TENT5C, TERF2IP, TESC, TEX11, TEX41, TFAM, TFAP4, TFR2, TFRC, TGFB1, TGFB2-AS1, TGIF1, TGIF2, TGIF2-RAB5IF, THAP10, TIMM10, TIMM10B, TLCD4,
TLE3, TLX1, TLX1NB, TMA7, TMBIM1, TMEM109, TMEM114, TMEM147-AS1, TMEM204, TMEM209, TMEM255A, TMEM265, TMEM63A, TMEM64, TMEM9, TMOD3, TMT1B, TNFAIP3, TNFAIP8, TNFRSF1B, TNFRSF4, TNFSF9, TNK2, TNN, TOB1-AS1,
TOMM6, TOMM70, TOP3B, TOPORS, TOR1AIP1, TOX3, TP53, TP63, TPM1, TRA2A, TRADD, TRAIP, TRAK1, TRAPPC2, TRAPPC4, TRAPPC6B, TREH, TRIM10, TRIM15, TRIM40, TRIM44, TRIM5, TRIM50, TRIM66, TRIML1,
TRPT1, TRUB2, TSACC, TSEN34, TSPEAR, TSPO2, TSPOAP1-AS1, TTBK2, TTC19, TTC21B-AS1, TTC32, TTC36, TTK, TUBB3, TUBB4B, TUT1, TUT7, TXLNG, UACA, UBE2F, UBE2F-SCLY, UBE2G2, UBE2M, UBN1, UBR3,
UBXN10, UBXN7, UCHL3, UCKL1, UCN2, UCP3, UGP2, UNC13D, UNC45A, UQCRQ, UROD, USH1G, USP15, USP39, USP6NL, USP7, VAMP3, VAV3-AS1, VCPKMT, VEGFB, VKORC1, VPS18, VPS41, VSIG1, VSNL1,
VSTM2A, VSTM2L, VSX2, VTI1B, WASH2P, WASH3P, WASH5P, WASH7P, WASHC1, WDR6, WDR86-AS1, WNT1, WNT11, WNT8A, WRAP53, WRN, WT1, WTAP, XPO1, XPO7, YARS1, YDJC, YIF1A, YIF1B, YIPF7,
YPEL2, YPEL4, YWHAH-AS1, ZBTB16, ZBTB33, ZBTB39, ZBTB41, ZBTB7C, ZCCHC8, ZDHHC1, ZDHHC17, ZDHHC2, ZDHHC22, ZEB1, ZFAND3, ZFHX4, ZFPM1, ZFPM2, ZFR, ZHX1, ZHX1-C8orf76, ZIC4, ZMAT2, ZMYND8, ZNF219,
ZNF268, ZNF282, ZNF385A, ZNF408, ZNF410, ZNF436, ZNF451, ZNF454, ZNF503-AS1, ZNF521, ZNF526, ZNF536, ZNF583, ZNF608, ZNF609, ZNF652, ZNF692, ZNHIT6, ZNRD2-DT, ZSCAN31, ZSWIM2, ZSWIM7
